Organism: Homo sapiens
Source: Harmonizome dataset GeneRIF Biological Term Annotations
Set type: biological term
Association: gene-biological term associations from literature-supported statements describing functions of genes
Measurement: association by literature curation

Genes (244):
USP15, PTK2B, MLXIPL, PPARA, TRPC5, SIRPA, ERBB2, CETN3, STING1, MUC4, GPRC6A, RPS27A, SOX4, IFI16, NLRP3, KCNMA1, TOPBP1, RICTOR, NFKBIA, UGGT1, GZMM, PER1, STIM1, CLN8, BEST1,
NR1H2, KCNH1, EGLN3, TOR1A, ATM, RAD50, RAD51, MCOLN1, SLC16A1, RXRA, KCNN4, BPIFA1, ERN1, VNN1, SIRT1, BCAR1, SIRT6, DOCK9, SCNN1A, TKFC, AKT1, IL32, IFIH1, STAB2, STK11,
TPCN2, PSMC3, SCNN1D, SCARB1, SGMS1, KCNA2, BCL2, TRPC4, MIR210, CHUK, GADD45A, RAD9A, ANO1, TRIM25, ATP8B1, CD47, MMP3, KCNE1, GUCY2F, CLEC7A, KEAP1, KCNA3, CASP8, SET, ALCAM,
CUL3, PDCD6, LSM14A, PDK1, KCND2, NR1D1, SOS1, PECAM1, FFAR3, CDKN2A, FBXL5, KCNA6, SCN5A, BMF, PCBP1, RAPGEF4, THRA, INSRR, CSTF3, TNF, CCT2, SF3B1, HPCA, SUMO1, F2RL1,
TLR4, TFR2, GOLIM4, EGLN2, HDAC6, NOD2, CALM1, TREX1, DHX9, GAPDH, FURIN, TXN, TICAM1, HIF1AN, EGLN1, SOCS1, HRAS, FTO, DCUN1D1, PRKN, PARK7, IL6, S100B, EIF2AK2, FASN,
GCG, CGAS, DDX41, PIN1, MAP6, SLC9A1, NR1H4, MRE11, KIF1B, STIM2, MCL1, CD163, UQCRB, CHEK1, TNNI3, SPRY1, ILK, NQO1, CDKN1A, PIK3CB, NMRAL1, CACNA1A, WNK1, CARD9, PIM1,
BST2, RIGI, SENP3, SESN2, CYB5B, FFAR4, OTOF, YY1, NR0B2, ST14, SCN9A, KCNQ4, KCNQ1, ATR, ATP2A2, TRPV4, HMOX2, NR1H3, HSF1, PPARGC1A, PPP1R8, KCNH2, PMAIP1, POT1, IL17A,
TRPA1, SLC5A4, TLR8, SLC38A9, IL18, NBN, IL1B, MTOR, LIG1, GET3, CCN2, OSBPL1A, TGM2, DAPK1, ITGB1, KCNB1, CFTR, MIR1291, NR1I2, NUCB1, VWF, TLR2, NGB, SDC4, OPN5,
APP, DDIT4, SLC9A3, THBS1, TLR3, OSBPL11, RPS19, ZBP1, TP53, TLR7, EEF2K, RPA1, SRI, BID, ORAI1, RAB5A, CD40LG, TXNL1, HIF1A, HCRT, RTN3, GPC3, HVCN1, CD209, CYBB,
KCNQ2, APOE, PPID, XPC, FUS, ATP5F1A, SCN4A, TRPV6, PRKAA1, NR3C1, EP300, CC2D2A, AIM2, GLTP, PDCD5, OSBPL9, PGR, GRM2, ITGA2

Set: sensor
